positive regulation of ovulation
Gallus gallus, Gene Ontology annotations

Any process that activates or increases the frequency, rate or extent of ovulation, the release of a mature ovum/oocyte from an ovary.

Identifier: GO:0060279
Parent terms: is a positive regulation of multicellular organismal process; is a regulation of ovulation; is a positive regulation of reproductive process
Regulates: positively regulates ovulation
Aspect: biological process
Evidence codes: IEA electronic annotation; ISS sequence or structural similarity

Genes annotated directly (2):
- INHBB (inhibin beta B subunit): involved in, ISS; IEA
- INHBA (inhibin beta A subunit): involved in, IEA
